GO term: negative regulation of CD4-positive, alpha-beta T cell costimulation
Species: Mus musculus
Database: Gene Ontology annotations
Description: Any process that stops, prevents or reduces the frequency, rate or extent of CD4-positive, alpha-beta T cell costimulation.
Identifier: GO:1900280
Synonyms: down regulation of CD4-positive, alpha beta T cell costimulation; down-regulation of CD4-positive, alpha beta T cell costimulation; downregulation of CD4-positive, alpha beta T cell costimulation; negative regulation of CD4-positive, alpha beta T cell costimulation
Parent terms: is a regulation of CD4-positive, alpha-beta T cell costimulation; is a negative regulation of T cell costimulation
Regulates: negatively regulates CD4-positive, alpha-beta T cell costimulation
Aspect: biological process
Evidence codes: IEA electronic annotation; ISO sequence orthology

Genes annotated directly (1):
- Cd160 (CD160 antigen): involved in, IEA; ISO
